# Triangular Face

Organism: Homo sapiens
Source: Harmonizome dataset DisGeNET Gene-Phenotype Associations
Set type: phenotype
Association: gene-phenotype associations curated from genetic association studies
Measurement: genetic association by data aggregation from genome-wide association and other genetic association studies

Facial contour, as viewed from the front, triangular in shape, with breadth at the temples and tapering to a narrow chin. (Human Phenotype Ontology, HP_0000325)

Genes (110):
A2ML1, ABCC8, ADGRG6, AGPAT2, ALDH18A1, ANKRD11, AP1S2, ARX, ATP6V1A, ATP6V1E1, BMP1, BPTF, BRAF, BSCL2, BUB1, BUB1B, BUB3, CBL, CCDC8, CDC6, CEP57, COL1A1, COL1A2, COL5A1, COL5A2,
CUL7, DCAF17, DDX3X, DYRK1A, EBF3, EIF2AK3, FANCI, FKBP10, FLCN, GBA1, HERC1, HMGA2, HS6ST2, HUWE1, IFITM5, IGF1R, IGF2, JAG1, KAT6B, KCNJ1, KCNJ2, KLC4, KRAS, LARP7, LEMD3,
LZTR1, MAFB, MAP2K1, MCTP2, MED12, MED13L, MRAS, MVK, MYCN, MYH3, NALCN, NECTIN1, NONO, NOTCH2, NRAS, OBSL1, ORC6, PEX13, PEX14, PEX19, PIEZO2, PIK3R1, PLOD2, POC1A, POLR3A,
PQBP1, PSMD12, PTF1A, PTPN11, PYCR1, PYCR2, RAF1, RAI1, RASA2, RIT1, RPS6KA3, RRAS, SEC24D, SERPINH1, SLC25A24, SLC45A1, SMARCA2, SOS1, SOS2, SPRED1, SPRTN, SRCAP, STAG2, SYNGAP1, TALDO1,
TBX2, TMEM94, TNNI2, TRIM37, TRIP13, TRMT5, TRPS1, UNC80, XRCC4, ZNF148

Link: https://www.disgenet.org/browser/0/1/0/C1835884
